Kinase: RET (ret proto-oncogene)
Organism: Homo sapiens
Source: KEA3, PhosphoSitePlus 2021 library
Content: substrates from PhosphoSitePlus

Substrates (15):
- MAPK9 (mitogen-activated protein kinase 9)
- ATF4 (activating transcription factor 4)
- PTK2 (protein tyrosine kinase 2)
- MAPK1 (mitogen-activated protein kinase 1)
- PLCG1 (phospholipase C gamma 1)
- MAPK8 (mitogen-activated protein kinase 8)
- MAPK14 (mitogen-activated protein kinase 14)
- PDPK1 (3-phosphoinositide dependent protein kinase 1)
- DOK1 (docking protein 1)
- PIK3R1 (phosphoinositide-3-kinase regulatory subunit 1)
- AKT1 (AKT serine/threonine kinase 1)
- RET (ret proto-oncogene)
- MAPK3 (mitogen-activated protein kinase 3)
- AFAP1L2 (actin filament associated protein 1 like 2)
- STAT3 (signal transducer and activator of transcription 3)
